# regulation of interleukin-1-mediated signaling pathway

Organism: Homo sapiens
Source: Gene Ontology annotations
Aspect: biological process
Evidence codes: IMP mutant phenotype; ISS sequence or structural similarity

Any process that modulates the frequency, rate or extent of interleukin-1-mediated signaling pathway.

Genes annotated directly (2):
- VRK2 (VRK serine/threonine kinase 2): involved in, IMP PMID:18286207
- ZBP1 (Z-DNA binding protein 1): involved in, ISS

Further genes annotated to more specific terms (14):
- IL1A (interleukin 1 alpha)
- IL1B (interleukin 1 beta)
- IL1R1 (interleukin 1 receptor type 1)
- IL1R2 (interleukin 1 receptor type 2)
- IL1RAP (interleukin 1 receptor accessory protein)
- IL1RN (interleukin 1 receptor antagonist)
- IL6 (interleukin 6)
- MIR21 (microRNA 21)
- MIR27A (microRNA 27a)
- OTUD4 (OTU deubiquitinase 4)
- PYDC1 (pyrin domain containing 1)
- SIGIRR (single Ig and TIR domain containing)
- TAX1BP1 (Tax1 binding protein 1)
- ZNF675 (zinc finger protein 675)

Identifier: GO:2000659
Synonyms: regulation of IL-1-mediated signaling pathway; regulation of interleukin-1-mediated signalling pathway
Parent terms: is a regulation of cytokine-mediated signaling pathway
Regulates: regulates interleukin-1-mediated signaling pathway
Child terms with annotated genes: negative regulation of interleukin-1-mediated signaling pathway (14)
